Gene list: regulation of organelle organization (GO:0033043)
Species: Drosophila melanogaster
Database: FlyEnrichr library GO Biological Process 2018
Set type: genes annotated to a Gene Ontology biological process

Genes (19):
- Asap (ArfGAP with SH3 domain, ankyrin repeat and PH domain)
- CG8155 (uncharacterized protein)
- CG9175 (uncharacterized protein)
- Cp190 (Centrosomal protein 190kD)
- Drp1 (Dynamin related protein 1)
- ema (endosomal maturation defective)
- IKKepsilon (I-kappaB kinase epsilon)
- lilli (lilliputian)
- Miro (Mitochondrial Rho)
- park (parkin)
- Pgam5 (Phosphoglycerate mutase 5)
- Pink1 (PTEN-induced putative kinase 1)
- Rho1 (Rho1)
- Sar1 (Secretion-associated Ras-related 1)
- Sec16 (Secretory 16)
- Sec23 (Secretory 23)
- spir (spire)
- sstn (stepping stone)
- stai (stathmin)
